Disease: Charcot-Marie-Tooth disease axonal type 2C
Species: Homo sapiens
Database: Alliance of Genome Resources disease annotations
Description: A Charcot-Marie-Tooth disease type 2 that has material basis in heterozygous mutation in the TRPV4 gene on chromosome 12q24.
Identifier: DOID:0110182
Synonyms: autosomal cominant axonal Charcot-Marie-Tooth disease type 2C; autosomal dominant axonal Charcot-Marie-Tooth disease, type 2C; autosomal dominant Charcot-Marie-Tooth disease type 2C; Charcot-Marie-Tooth disease type 2C; Charcot-Marie-Tooth neuropathy, type 2C; CMT2C
Parent terms: is a Charcot-Marie-Tooth disease type 2; is a autosomal dominant disease
Evidence codes: IAGP association of genotype and phenotype

Associated genes (2):
- GDAP1 (ganglioside induced differentiation associated protein 1): implicated, IAGP PMID:21365284
- TRPV4 (transient receptor potential cation channel subfamily V member 4): implicated, IAGP
